Organism: Homo sapiens
Source: Enrichr library DepMap CRISPR GeneDependency CellLines 2023
Set type: genes whose CRISPR knockout reduces the fitness of a cancer cell line
Resource: https://depmap.org/

Genes (342):
ITGAV, ATP5PF, POLR3D, MXRA7, JMJD6, MRPL14, AQP7, COPS9, STRIP1, CHD1, NCOA6, SOX2, TAFAZZIN, BRD2, UQCR11, LAMTOR4, RNF40, THOC6, ENO1, PYM1, NDUFA8, PTP4A1, CHTF8, CCDC12, KRABD5,
TWNK, TSFM, ATP5PO, ZNHIT1, ZC3H3, SEPSECS, EEFSEC, H3-4, INTS6L, AHCYL1, PRPF39, CEP55, LTB4R2, CDS2, CXXC1, TMEM127, NISCH, USP18, GATAD2A, UBE2S, CACNB3, PAIP1, KAT2A, FAM229A, NPB,
KCNJ9, SLC25A10, MARCHF9, MRPS18B, MRPL54, TRMT10C, HOXD13, COX6C, PROCA1, TAF3, DDA1, TUBG2, MRPS28, C1orf74, PSTK, E2F3, MRPL58, ERAL1, TMX2, FBXL6, ARMC5, COMMD5, SPIC, MRPL3, SETD1B,
ITGB5, AK2, TXNRD1, SPNS1, TADA3, SAP130, PDCD6IP, MYBL2, FAAP20, SLC25A28, WDR26, ELOF1, CCDC9, CENPX, PLIN4, TEFM, ESRRA, FBXW7, KCNA10, UBE2Z, EPOP, ZFR, GNAQ, FBLIM1, SLC3A2,
RANBP1, MRPL24, SDHAF1, MIB1, MICOS10, ANKRD39, CRYGD, CERS2, LIN54, SCRT1, SCYL1, TMEM11, TWF1, TNPO1, MLX, RSPH6A, NAA35, DHX30, HIGD2A, COG4, HJV, KEAP1, PEF1, ATP23, CYP27B1,
INHBE, MED7, CITED4, ZDHHC24, AKTIP, CEP131, RNF168, H2BC26, SV2A, UBE2A, COX6B1, WAC, ADAM11, RRAGA, CDC42EP2, BRCA2, CLPX, PC, ICE2, ZC3H13, PNISR, TULP1, TAF6L, PRRC2A, OTUB1,
CDC42SE1, CABIN1, RNF123, BRMS1, STARD7, COX8A, MRPL12, SLX9, QRSL1, NFE2L3, DCTN1, VPS37C, MRPS31, TCERG1, HLA-DMA, FKBP1A, C1QBP, KRTAP10-1, UQCRQ, KIF14, MRPL23, BRAT1, CHTOP, KIAA2013, ACSL3,
NRBP2, ZNF273, XYLT2, RSPH9, ATP1B3, NASP, MT2A, TAF5L, NME2, ATP5MG, PHF12, DPH2, ZNF658, REV3L, ERBB2, RRP36, NSRP1, ATP5ME, YAP1, MRPS2, YME1L1, BARD1, TMEM165, RCC1L, HSF1,
ASPRV1, GSDMD, LENG1, CHTF18, KMT2B, CDC25A, GOLGA8R, CCDC137, EMC4, MIMS1, METTL1, NUP58, SPINT1, PUM1, DNAJA1, GMNN, PLAAT5, MEN1, POLR1G, RANBP3, GOLGA8N, MRPS17, HAP1, MAP4K2, MAP3K11,
TFDP2, CLK2, BIRC6, CS, OR7G3, NDUFS2, ATP5MC1, CSTF2, LST1, HNRNPUL2, UBE2O, PAQR6, MEMO1, METTL17, FANCM, MIEF1, AARS2, AGAP2, PCNX3, KRTAP10-9, AURKAIP1, FLII, NABP2, ZNF91, DROSHA,
SPMAP1, ARHGEF11, GTSE1, RNF25, CCNE1, GON4L, C17orf58, SCAF1, ASCC3, PIK3R4, MT1G, KCNK7, H3-3B, SIGLEC11, TADA2A, YEATS2, PRORP, INTS15, MRPS25, H2AC25, DMRTA2, NDUFA13, PRDM10, MNT, B3GAT3,
STIP1, DPY30, NSMCE2, PTK2, CPAMD8, SLMAP, TMEM82, TACC3, SCNM1, UQCC3, GPAT2, DNAJB12, RSAD1, CHD8, SUZ12, ARID4B, TBX6, MARCHF5, B3GNT4, HYI, FIS1, EHMT2, LSM12, COX10, HAPLN2,
PITRM1, MED15, USE1, MRPL28, FERMT2, OR4N2, ZNF687, PRUNE1, ZNF593, EARS2, UBE2H, ZNF277, HSD17B10, TMSB10, MRPL17, MCCD1, YPEL1, RBM10, BLTP2, CARM1, LENG8, MRPS26, TSPYL5, PLEKHM1, TYRO3,
UBE2J2, MAEA, OGFR, SPAG5, GPATCH1, C16orf86, DDX28, NDE1, CIAO2A, NXT1, NACA2, ECM1, KRTAP4-3, CIT, RMND5A, UBA6, C2CD4D

Gene list: NCI-H522
